Organism: Mus musculus
Source: DIANA-TarBase v9

Targets supported by HITS-CLIP (1):
- Il2ra (interleukin 2 receptor, alpha chain)

microRNA: mmu-miR-7081-3p
